# cytokinesis variant emb WBPhenotype:0001018

Organism: Caenorhabditis elegans
Source: WormEnrichr library RNAi Phenotypes WormBase 2018
Set type: genes associated with a phenotype

Genes (57):
act-1, act-2, act-3, act-4, car-1, cdc-42, csc-1, csn-1, csn-2, csn-3, csn-4, csn-5, csn-6, cyk-1, cyk-4, cyk-7, dct-11, dhc-1, drsh-1, ect-2, ego-1, evl-20, gna-2, gsp-2, icp-1,
klp-7, let-92, lev-11, mbk-2, mei-1, mei-2, mlc-4, mob-1, ostd-1, pat-10, pdr-1, pfn-1, rab-11.1, rab-11.2, rab-5, ribo-1, sas-5, spd-1, spk-1, sqv-2, sqv-6, syx-4, tba-1, tba-2, tbg-1,
txdc-9, ubc-12, unc-45, unc-59, unc-73, Y39G10AR.9, zen-4
